Organism: Homo sapiens
Source: miEAA, NPInter mature

microRNAs (1):
hsa-miR-224-5p

microRNA set: RP11-700P18.1
